GO term: pulmonary valve morphogenesis
Species: Sus scrofa
Database: Gene Ontology annotations
Description: The process in which the structure of the pulmonary valve is generated and organized.
Identifier: GO:0003184
Parent terms: is a heart valve morphogenesis; part of pulmonary valve development
Child terms with annotated genes: pulmonary valve formation (2)
Aspect: biological process
Evidence codes: IEA electronic annotation

Genes annotated directly: involved in, IEA (11):
- ADAMTS19 (ADAM metallopeptidase with thrombospondin type 1 motif 19)
- ADAMTS5 (ADAM metallopeptidase with thrombospondin type 1 motif 5)
- HEY2 (hes related family bHLH transcription factor with YRPW motif 2)
- HEYL (hes related family bHLH transcription factor with YRPW motif like)
- JAG1 (jagged canonical Notch ligand 1)
- NOTCH1 (notch receptor 1)
- ROBO2 (roundabout guidance receptor 2)
- SLIT2 (slit guidance ligand 2)
- SMAD2 (SMAD family member 2)
- SMAD6 (SMAD family member 6)
- STRA6 (signaling receptor and transporter of retinol STRA6)

Further genes annotated to more specific terms (2):
GJA5, TBX20
